nicotinate nucleotide salvage
Aspergillus nidulans FGSC A4, Gene Ontology annotations

The generation of nicotinate nucleotide without de novo synthesis.

Identifier: GO:0019358
Synonyms: nicotinate nucleotide biosynthesis, salvage pathway; nicotinate nucleotide biosynthetic process, salvage pathway
Parent terms: is a nicotinate nucleotide biosynthetic process; is a pyridine nucleotide salvage
Aspect: biological process
Evidence codes: IEA electronic annotation

Genes annotated directly (1):
- ANIA_09116 (nicotinate phosphoribosyltransferase): involved in, IEA
